Organism: Rattus norvegicus
Source: Alliance of Genome Resources disease annotations
Evidence codes: IEA electronic annotation

Associated genes (1):
- Tnnc1 (troponin C1, slow skeletal and cardiac type): implicated via orthology, IEA based on TNNC1 (Hsa)

Disease: dilated cardiomyopathy 1Z
A dilated cardiomyopathy that has material basis in mutation in the TNNC1 gene on chromosome 3p.
Identifier: DOID:0110434
Synonyms: CMD1Z
Parent terms: is a monogenic disease; is a dilated cardiomyopathy
